X, left, lateral hemisphere
Homo sapiens, Harmonizome dataset Allen Brain Atlas Adult Human Brain Tissue Gene Expression Profiles

Set type: tissue
Association: gene-tissue associations by differential expression of gene across tissues
Measurement: gene expression by microarray

High expression (1641):
NAALADL1, SCLT1, PGCKA1, FCRL6, PIGH, ULBP2, SEMA3D, DDX31, RFESD, CD40, MAP3K9, ZNF124, OTUD1, ST20, STK17A, TXN2, BDKRB1, CLEC4G, GPR180, B3GALNT2, PCDHB1, SMIM8, ENO3, HCG4, DNAJC3-DT,
CCDC102B, ZNF57, LOC100131471, RPS7, SIDT1, WHAMMP3, DDIT3, SRFBP1, IFNE, UPP1, ZFP2, KRT24, RPL12, SLC19A2, RNF115, RFC3, TRMT9B, GUCA2B, PRSS30P, BUB1B, MICAL2, SLC2A12, ATP23, ATP4A, ARFGAP3,
ARL5A, KRT10, TCF15, COX20, BMP4, BMPER, LOC729732, FNDC5, PTCHD1, NOL12, L3HYPDH, PCMTD1, AIFM1, COG6, RGPD1, SYT14, RPS4X, TIMM9, CHRNA6, TRIM55, LOC100130100, PRPF4, CEP152, IDI1, SSPOP,
ZNF140, LINC01205, SMPDL3A, SRD5A2, INTS4P1, NBEA, MYRFL, MPP7, DDHD1, SMCP, FEM1C, ELP4, ADAMTS16, LOC441204, SNX14, PRDX3, PHF20, SYCP2L, SPTBN5, HDDC2, SRGAP2C, ANAPC16, TAS2R10, GP6, GNPDA2,
PTPRB, RUMY4, DANCR, INTS4P2, LINC00312, GPR174, TFAM, COQ10A, PCBP3, NRK, PHAX, CDC42SE1, SUMO1, TMCC1, RDH13, TMEM237, FAM24B, TUBE1, IGF2BP2, KIF2C, PRSS55, CALHM1, ORAI2, MICALL2, MEI1,
RPL3, PLK5, COQ9, RAD51AP2, CALML4, LXN, MARS2, ZDHHC13, RPL4, MKS1, SMIM20, MAGOH, RTL1, KDF1, ECHDC2, DENND5B, H3-3A, CLCNKA, ATP5MG, ALPI, IL11, MRPL32, PKLR, ERP44, NMRK1,
OPLAH, SLC13A4, WDFY3, ADAM9, MADCAM1, YEATS4, MRPL58, LIPI, CPSF6, UQCC4, TCAM1P, MATCAP2, LOC151174, PPP1CC, LOC653602, CTBS, COIL, SELENOK, NARS2, MAK16, KLHL28, GABPB1-IT1, ATP11C, ZNF669, MAN1B1,
GSTA4, TP53TG3, FAM218A, PDE6D, AXIN2, SPATA9, GPR68, MOB3C, ZIM2, CASP3, LOC81691, KCNJ13, LSM1, LOC154761, ORC2, AMDHD1, PIP5K1B, TLL1, ZNF219, MRPS5, HLTF, ACSM3, ZNF875, SNAI2, BCOR,
MPV17L, PCDHAC1, IGHG4, ZNF844, GBA2, SEPTIN7P9, OIP5-AS1, SPATA20, GLIDR, TSLIG1, MIR31HG, MINDY2, MAPDA, OR2L8, C17orf100, GLB1L3, LSMEM1, UQCRH, HEXIM2, DKFZP586I1420, RPAIN, FAM241B, AKAP1, ZHX1, IGFBP5,
SPIC, EXOSC9, NDRG3, TIMM13, LARP1B, SLC29A2, IBTK, TMEM9B, RPL14, LYSET, INTS6L, SRSF9, FHIP1A, PRADC1, ERGIC2, RAB27A, KIF25, BTBD3, UPP2, BDKRB2, LEKR1, H4C8, LOC441268, OR2L3, TRIM47,
PMS1, MLH1, PIP4P2, CCDC148, MTO1, LAMTOR5, MRPL34, FAM151A, NOAZFP, RBBP4, GDPD1, DDX11, GAS5, DNAAF2, IER3IP1, ALKBH2, ADAM17, CRK, COX10, FZD10-AS1, LOC284837, TOMM7, RYK, PSMD6, PFKM,
POLR3F, PDK1, CHRNA5, SLC25A4, TUB, PDE12, CSRP2, PHF20L1, TIMM23, ADARB1, GALNT5, GPR135, DNMBP, BCL6, LINC00029, LOC100130700, RPL6, VDAC3, XIST, PDC, SLC9D1, PPIL3, MARCHF8, HSF1, PURA,
METTL23, ALDH1A2, RPL38, ZNF800, NTRK3, RPL13AP20, GPX7, FBXL5, PWARSN, ZNRF3, RSPO1, CFAP298, AGBL3, PRPSAP2, IQUB, RFLNA, SINHCAF, BMS1, LOC554206, LSM7, CD93, MSR1, OR9Q1, GLRX, AGO3,
DUSP4, COLQ, PUS7L, HMGN3, FBXO25, MACROH2A1, PPARGC1A, PPP6R3, ZCCHC9, FRMD6, TVP23C, CLYBL, ATG4D, SRA1, UTP11, OTX2, PDLIM3, PDSS1, ZAP70, CDKL4, CA8, RPL34, PDLIM1, SPTSSB, SLC41A3,
FBXO4, SDHAF1, MPLKIP, SDHB, ZFP91, HDHD5-AS1, RHOXF1, RBMX2, SNHG8, C14orf93, OTOP3, RIPPLY2, UQCRHL, IL15, CCT7, RFC4, CYP4X1, SETDB2, SLC27A2, CACNB4, LOC728485, DPY19L1P1, MOGAT2, RHOD, TMED3,
LYPLA1, RPS19BP1, LIF, EPPK1, B3GNT8, TMEM116, CBR3, NXPH4, NT5C3A, TTC31, CSTF2, PUDP, COX17, SPINT1, PPM1H, ZDHHC2, C17orf58, PARGP1, RBM26, ACTL8, XBP1, BDNF, SND1, SNHG29, SFTPA1,
CCNB1IP1, CBLB, IRF2BP2, IMMP2L, ZNF75D, FAM184A, YTHDC2, LOC729317, IFT38, ZNF295-AS1, RAB28, DEFB121, RPL18AP3, FAM220A, RPP14, SPEN-AS1, FIGNL2, SYF2, GDF15, KAT5, STK17B, COQ3, RLF, EEF1AKMT2, GARIN5A,
SAAL1, APPL1, ARG2, HERPUD2, MIX23, TPRKB, PDCD6, CRY1, ABCA7, TMEM35B, SNRPN, SMU1, CERKL, MPHOSPH9, STAT2, IGIP, ATP8B4, MRPS31, BARHL1, ARMC8, SNRNP48, TBC1D31, KLHL5, OR1F1, ZSWIM1,
ZNF528, ARNT, GLIS1, CEP112, ODC1, DIPK2A, NGFR, PRND, ADAM22, RPL3P2, CNPY2, TSC22D3, SKIC8, ZNF280D, MCM4, PMS2P10, P4HA3, MTPAP, IFITM10, TAF7, HILPDA, PDZK1, TRIM32, RPL5, DNAJC4,
IRAK1BP1, SLC25A44, IGBP1, FBXL21P, CUZD1, PEX39, MED6, LOC114224, NR3C1, QARS, RBP5, CEMIP2, TNNC1, CLK4, FOXRED1, GRPEL2, CREBZF, PER2, HECTD1, SSU72, ALKBH3, LOC100287430, NDUFC1, ELP5, OR2L2,
WDFY3-AS2, PRH1, PPP1R17, SLC24A5, RSBN1L, FAM221A, FANCB, CHIC2, ELMO3, SLC25A5, PATJ, HPD, EFCC1, ZNF91, CDC26, NR4A2, ING2, ZNF835, SLC25A43, USP33, MRRF, INO80C, JTB, CKS1B, TRIB1,
AMY2A, PCNA, RPL13, SNRPD1, TRMT11, PAK5, TRPM3, RNF146, S100A7, RSL1D1, KLHL31, RNF148, COMMD3, AUP1, COL21A1, OSER1, TBX21, CHRNB3, ARHGAP29, MRPS7, LINC01011, IGFBPL1, BCL2A1, TMSB15B, LOC440461,
TTR, TMEM62, ESPNL, ADPRM, TUFM, FEM1A, MAP3K1, LYRM1, LOC387820, LOC653513, SPAG5, ZNF451, MTRF1L, MAPK9, KCNK1, VAMP4, GCNA, DDIT4, UBA6, ARF6, CIART, FAM110B, LOC730268, CGGBP1, ATG10,
MTRFR, MYO19, N4BP3, TPI1, KCNAB3, ATL2, LHFPL6, LTAP1, TCAIM, ESYT3, ZNF200, MRPL33, TNKS2, MRPL43, PPCDC, INIP, C11orf52, SLC39A12-AS1, RPL21, RBKS, COL4A2, DEPDC1, MAPKAPK2, OXA1L, APMAP,
MB21D2, LOC100287049, SCP2, LOC731157, PLCB4, WASF3, CNN2, ATP5F1A, LSM5, PRRC1, ZBTB11, SSR2, SCGN, XRRA1, BTN3A3, PCF11, AHI1, GLRA2, TMEM163, GPR22, NSMAF, PMS2, DPY19L2P4, SLC10A2, ZNF14,
CT45A3, ARID2, ZNF564, SND1-IT1, FAM135A, TRA2B, LOC728637, TAF1B, PRDX5, L2HGDH, CCDC107, ZCCHC8, GCHFR, BCL2L15, SLC25A41, FASTKD1, PDPR, TRARG1, GRK5, PGAM2, PRIM2, SEMA3A, ATP5F1B, PYM1, STXBP5L,
CSNK1A1, CCT2, LOC285074, ARL13B, DTWD2, GNB5, GTF2A2, JAML, SNHG10, CDO1, TOP1, LRRC47, LINC00526, TMEM109, RBM7, GPHRB, LRIF1, GRM1, ZNG1E, UNC119, CENATAC, BEST3, PTH2, TARBP1, C1QTNF3,
BRWD1, LINC01003, C18orf15, ANO1, SMIM13, MYCBP, TRIM67, PPIG, EIF3K, ARSK, TMEM138, HTR5A, MCTP1, CHFR, LEAP2, DERL1, RCHY1, EIF1AX, BIRC5, ELF2, SLC2A11, ZNF205-AS1, CLEC18B, TARDBP, MBL1P,
P3H4, FOLR1, MDK, TBCCD1, GPR19, MYC, PPA1, HEATR3, CCDC110, LOC649294, RBFA, FZD6, SH3GL2, TRAPPC2, TTC21B, DRICH1, METTL24, LOC256374, NRIP3, NMD3, FJX1, KRTAP5-AS1, EFR3A, TMED4, KBTBD4,
AS3MT, VAMP8, TLE5, RAB11FIP1, ORC4, RPL35A, RPL17, ZNF382, TMSB15A, RPL36AL, VPS37A, MYNN, TENT4B, MED9, PLAC8L1, AOC2, NEU1, EDEM3, PPRC1, HSPB7, PPP1R14C, FMR1, BAZ2B, CEP44, SLTM,
PCGF1, LOC100131289, IFRD1, IFT81, UQCRC2, POLR2I, SLC35B3, VPS29, ERCC3, CKMT1A, HCCAT5, LOC649305, WDR11, E2F7, CHCHD1, MRPL39, CAPS2, CZIB, ZBTB6, CNEP1R1, MAGI1, TCF4, ECSIT, TMEM39A, CDK8,
MAP3K14, TRMT61B, C1orf56, ANAPC10, FAM216A, ABCD4, EEF1D, NUP42, VIT, ZNF747, AAAS, TRPM7, ATOSA, SLC1A7, PRKAA2, TDP2, H3C13, PRIMPOL, CCDC12, FAM185A, MFF, COG5, MNS1, KLHDC1, BMS1P20,
MRPL27, KLHL24, CHAD, UBXN10, COPB1, RIMS2, SLC35G2, H2BC15, FKBP7, AGL, TRAPPC8, ARB2A, SPPL2A, XPA, NXF1, CPLANE1, LINC01341, HYCC2, ZNF273, METTL14, HPF1, CD14, SLF1, KLHDC2, CADPS2,
CEP170, LOC100132705, KAT8, SMIM19, MAIP1, NREP, TCEA2, FBXL4, HNRNPH3, ORAI3, RBM8A, LOC100131943, GTF2F1, ZCCHC7, ALS2, ZHX3, NUP37, ABHD2, C15orf61, SCAND3, ZNF322, GGA2, IFT46, RFXAP, AVIL,
ARAP3, RPS3A, EID2B, TTI2, RPS24, IDNK, HNRNPK, OR8B12, RWDD4, CTNNBIP1, AFG2A, LATS2, MAPK6, ALYREF, NUBP1, TAF2, ARHGEF39, ECI1, HYAL1, MIER1, YRDC, LSM2, ANKAR, CAND1, PTGES2,
RPS3, CTSL3P, TIMELESS, SHPRH, U2SURP, ACADM, TRIM17, PKIB, SMARCB1, MPDU1, LOC100129616, ARHGAP9, KARS1, PCDHA8, LMBRD1, RALGAPA1, EFHC1, CP, AP5M1, BICD1, DCTPP1, TRAPPC3, KHDC3L, CLEC4A, PDCD7,
LINC00473, PRXL2C, SHROOM3, RNF41, POGLUT2, MRPL16, ZBTB14, ITGBL1, TBL1XR1, LINC03124, PCDHA1, CA4, ITGB1BP2, ZFAND1, CDR2, CLTA, PDE1A, AP1S3, DOP1B, FGF20, RBM39, C9orf72, LOC100130357, AFMID, ZNF567,
GLCCI1, ETAA1, DCAF8L2, GPR171, COA1, TCTN3, COL28A1, AK4, SEMA3C, EEF1A1, STEAP3, LGR4, SF3B1, ARHGAP5-AS1, SNRK, RPS5, QTRT1, SUCLG1, CYCS, ITGA8, PDCD2, GPN3, CLUL1, PSMC3IP, UBAC1,
ZNF599, HERC2P4, U2AF1L4, LIG3, NUP98, LIN7A, BMS1P1, WIPI1, PAN3, NTAQ1, NR1D2, SLC35A1, POLR2K, STAG3L4, POLR2H, STIP1, PBOV1, FAM209A, SLC33A1, RPS25, CGRRF1, TMEM218, GFPT2, CRYBG1, HEATR4,
TRPC3, MCPH1, BAZ1B, COG2, MED13, HAUS1, ZNF267, C6orf141, FBXO22, APRG1, GFOD3P, ST20-AS1, SLC71A2, CPVL, NOP56, AMY1B, SIPA1L3, RIOK3, CUL3, MAP3K21, ANKRA2, ODF2, CAMK4, TRDMT1, LOC643630,
KCNK3, AFTPH, ASNSD1, TMCO1, EFCAB7, PARK7, MEIG1, HELZ, IL37, SLC16A7, SYNDIG1, RSAD1, CCNI, HLA-DPA1, INPP5J, RANBP1, FAF2, SYNE1, LINC00623, FZD1, ZNF248, POLR2D, REV3L, ATRX, MFSD11,
ZNF582, RNF166, SLC25A6, SNRPA1, ZNF460, KCNJ3, PUS3, C1orf162, NUPR2, SLC9A1, PPHLN1, PDZD7, ITPR1, STPG4, SEPHS1P1, UAP1, FSTL5, H2BC5, GRIA4, THUMPD1, APOO, KRT19, SFXN4, RBM12B, STOML2,
ICA1, RNF216P1, THAP7-AS1, PPP1R15B, ZNF589, LOC100272217, RBIS, KLC3, LYST, KDM6B, ARSG, MORN1, MPP4, PPARG, EIF4B, KLHL34, HDHD3, ZNF326, SASS6, RPS27A, COP1, PRUNE1, PARVG, RFX7, VEGFD,
MITD1, OSGEPL1, ZNF644, TRIP11, USP51, ZNF596, NDUFV2, SULT2B1, ZNF527, NXPH3, WFDC1, DCUN1D3, RPS10, RPUSD2, ADCY4, RAD52, PTBP2, CASQ2, TGM1, CRTAM, SLC25A5P1, CTBP2P4, FDXR, SNW1, USP3,
NRG4, NEMP1, LOC648771, THAP12, ZNF547, GNRHR2, LOC100134173, FABP7, RHOF, ECM2, GABPB1-AS1, HPDL, ELL3, PAPOLB, CCDC82, SRL, C9orf153, NUP58, AEBP2, NR2E3, DPY19L2, CKMT1B, MCEE, PNISR, ZNF250,
PCGF6, MAP2K3, PLGLB2, HIKESHI, MTHFS, ARL4C, PIK3R3, NDST3, SPAG1, POLR1H, ZNF182, CLMP, FAM156A, CYC1, NT5C, LOC100128174, LGALS13, CCNG2, PTAR1, SERBP1, TSPAN9, SPOP, DEPDC5, ERICH6, DOP1A,
ABCD2, TTC33, TRAPPC2B, KHDRBS1, ZNF292, ABHD10, TNRC6B, RPL15, ZSCAN23, INTS6, ATP2A3, PARD6A, LUC7L2, ARSJ, FAM117A, ACBD3, ALG10B, EPM2AIP1, ABHD16A, ARIH1, SMIM3, RPS14, LOC729409, RPIA, CLIC6,
TUBGCP3, PSMG4, DHRS12, CEP192, RAMAC, NEMF, GAB3, MED23, VAPA, SAPCD1, ARHGEF19, SULT1A4, SLC25A17, CNPPD1, TTC39B, ARHGEF16, CDK12, PDCD6IPP2, KHK, F5, HOMER3, MSX2P1, GABRA6, H2BW4P, UHRF2,
LOC728175, C20orf203, LTV1, CUL4B, SLC25A11, RPLP0P2, DNAJC25, CDIPT, EPHA7, HERC4, KLHL17, ACSF2, CCZ1, ICA1L, ACSS2, FRAT2, SCAF8, SYNJ2BP, NUDCD1, SPOCD1, ZUP1, RUNX1T1, GDAP2, PLEKHA8, NDUFA1,
SLC25A32, RABGGTB, TMA16, BNIPL, GABRA1, RPL18, MAGEF1, VTA1, CCDC59, STRADB, USP15, BLMH, SUMO1P1, GGH, TRAPPC11, CHTOP, SIRT4, VWA8, FANCM, TMEM178A, RPL28, ERGIC3, ZFX, PSMA1, HMGN2,
ZFAND4, SEC23B, CCDC89, ATP5MC2, ASH1L-AS1, RPA1, SMPX, LOC100147773, JADE1, THBS1, VWC2, SLC9A3-OT1, PABIR1, PRMT9, CCDC136, LMAN2, BRPF1, WTAP, CTSK, MGC70870, NOVA1, TATDN1, IL7, COX18, PURG,
SRPK1, HLA-DPB1, MRFAP1L1, OSBPL2, HIBADH, MON2, TMEM106C, FAM226A, MPP3, ITGAE, SEC22B, IDI2, OPRM1, TXNRD2, XRCC1, CLCNKB, SGMS2, NSMCE4A, SVEP1, PDE3A, MYO15A, FRA10AC1, GAREM1, UTP18, RIMS1,
SRSF3, VPS45, CDK13, GNG13, BDP1, MSANTD4, SPAG7, CNTN6, YY2, LINS1, CHD9, AKAP12, FRY, HNRNPA3P1, COPS6, MRPL53, SETD2, GPRIN3, RXRB, LYG1, MOV10L1, TCEAL6, ESCO1, HSD17B11, BSDC1,
CHD1, PHB2, RAB24, PRCP, LOC100288893, MKRN1, GANC, SMC6, SNHG12, TERF2, SLC5A5, PHIP, E2F4, SLC16A13, ZW10, RAD21, SNHG17, RNF150, TNRC6A, POLN, MED30, LYSMD2, EXOSC7, CDK2AP2, FGF9,
MAMDC2, EPOR, MRM2, AFG2B, NDUFS6, RSF1, SDHA, RALGAPA2, FLYWCH1, GGNBP2, NPRL2, SUZ12, ZNF175, FGF14, ACSF3, ZNF32, ZRANB1, CUX1, C14orf132, ZIC2, PDE7A, CALN1, MEIS1, EVA1C, LINC00615,
ATG3, USP19, MTRES1, ATAD2B, SS18L2, LOC440180, PDCD2L, THUMPD2, BAK1, TM9SF2, PPWD1, MIRLET7BHG, ING3, SNTG2, JMJD7, DSCC1, UNG, ZNF776, ATF4, PSD3, RPS16, ZMYM1, ALX3, ZNF235, TESMIN,
ETV2, CDC25B, RPL22, HNRNPA1L2, CCT4, RPS12, EIF2B4, VMA12, EIF1B, TMPO, COQ10B, TOP2B, U2AF1, LOC100129104, CSPP1, KASH5, TRMT1L, UGCG, NOA1, NDUFB2, PAXX, RBM27, H2BC18, ZFPM2, ZNF222,
ST18, CDKN2AIP, HSD17B14, GPLD1, FAM13A, PGBD1, ZNF385D, HMCES, TFAP2E, MEGF11, CTBP2, PI4KB, LOC441722, ZNF681, HSD17B13, ZIC1, H3Y1, ABCA5, PALB2, PIM1, FKBP3, POT1, ERI1, DDHD2, ATP6V1G2,
TMEM185A, ALDH1L2, L1TD1, CIRBP, CNOT6L, SAMD3, RAB5IF, SCUBE2, ZBTB38, CLCN2, EI24, RINT1, AIP, MACF1, QRICH1, RBM23, DLG1, PARPBP, COMMD8, UTP14A, PEX13, UBE2G2, TRIM65, IGLL3P, MED17,
TOE1, GEMIN8P4, NOC2L, ZBED8, MRFAP1, LRRC3B, ABO, CEP85L, SETDB1, PIGU, ZNF251, HGC6.3, RBM17, SRSF7, NCOA5, PCDHGA11, LINC00667, NDUFAF5, PCDHA5, ANKRD12, PCBP1, MRS2, KAT7, PPA2, TEFM,
POLR2J4, CWC22, KANSL2, GLCE, PCNX4, ASNS, YIPF7, LYSMD1, ABT1, RPS21, ZNF12, SVBP, LOC100132240, FH, HKDC1, ZFC3H1, REL, DRG1, COL13A1, LOC730183, RSKR, AKR1A1, CATSPERG, TBC1D9, MKNK2,
KLF9, MARCKS, LDHA, TRIM9, AFF2, SRSF1, URI1, RAF1, PADI6, FAM182A, USP47, ARL14EP, PARP2, CYTH2, CHRD, MSANTD2, CCDC18, GTF2H1, MTFP1, ZNF385B, CCDC51, HIF1A, TMEM81, MSI2, TMEM161B,
PARG, SNAPC1, ZNF670, DUS1L, TTC17, AGPS, TOPORS, GMEB1, C12orf57, RPL7A, CD2AP, RBBP6, ILF3-DT, VSIG8, JMJD1C, ELOA, ZNF660, NEB, NCK1, HNRNPDL, RCOR1, CKS1BP6, H2BC11, NANOGP1, CASP8AP2,
GNPNAT1, ATP8B2, SMPDL3B, HELB, DDX27, RHBG, PAIP2, METTL3, ZNF280C, DHPS, EEF1A1P24, PTPN18, TSPAN7, BTBD7, DDX21, NRIP1, H2BC10, LINC01560, PIBF1, MKLN1, LINC00900, ZSCAN22, BCAT2, PSMD9, TRANK1,
PTPN2, ETV1, HARS2, MAGOHB, PCM1, EME2, PKD2L2, ZNF770, PAXIP1-DT, PDSS2, RRN3, UTP6, LRP8, MTFMT, NT5M, UBE2D4, MPZL3, MARK3, CHKB, MYEF2, CPNE1, TNPO3, HOXD9, ZFAND2B, IFRD2,
HNRNPD, PCDHA11, SELENOI, RALGPS1, RBM45, ZNF792, PRKRA, COX6B2, ATP11B, RIT2, LINC01530, CCDC144A, NEURL2, CNTN4, AIM2, LOC283588
